microRNA set: ferrous iron binding (GO:0008198)
Species: Rattus norvegicus
Database: miEAA, GO Annotations indirect mature

microRNAs (1):
rno-let-7d-5p
